# regulation of protein ubiquitination (GO:0031396)

Organism: Caenorhabditis elegans
Source: WormEnrichr library GO Biological Process AutoRIF Predicted zscore
Set type: genes predicted for the term from their co-expression with genes already linked to it

Genes (200):
afd-1 ain-2 alg-2 ama-1 ani-1 apr-1 arrd-4 asd-1 B0511.12 baz-2 bet-1 bet-2 bltp-2 C06A5.3 C06B8.7 C50F2.2 C52B9.8 cam-1 cbp-1 ccr-4 cdc-14 cdc-25.2 cdh-4 ced-9 ceh-44
ceh-58 chd-3 chd-7 chdp-1 citk-1 cls-3 cnk-1 cnt-2 coh-1 cpt-1 crb-1 csk-1 daf-1 daf-19 daf-3 dcap-2 ddr-2 din-1 dip-2 dlg-1 dpy-21 dpy-22 dpy-27 dpy-28 ebax-1
efn-4 egl-27 elks-1 emb-5 epc-1 epg-7 F12F6.1 F31A3.5 F46H5.4 F53B3.5 F54C8.6 fmil-1 gei-4 gei-8 gex-2 gogo-1 grk-1 gsp-2 hmp-1 hmp-2 hmr-1 hrpa-1 hrpr-1 igcm-3 ing-3
inx-3 jmjd-2 K09F5.6 K10C3.4 kal-1 kin-4 lag-1 lat-1 ldb-1 let-418 let-526 let-711 let-765 lgl-1 lin-13 lin-59 lin-66 lron-11 lst-6 lsy-12 M02E1.1 mab-20 maco-1 madd-2 magi-1
mbk-2 mcd-1 mel-11 mig-38 miz-1 mrck-1 mtm-3 myrf-2 ncx-3 nhl-3 nhr-20 nlr-1 noca-1 nosr-1 nrd-1 nsy-1 nurf-1 ogt-1 pac-1 pbrm-1 pis-1 pkn-1 plx-1 plx-2 pop-1
pqe-1 pqn-15 pqn-20 pqn-41 pqn-59 pqn-65 pqn-80 pqn-87 ptp-3 R04E5.8 R09F10.3 rbr-2 rig-4 rin-1 rpi-2 sam-10 sax-3 sax-7 scc-3 scd-1 sdn-1 set-16 set-19 sma-9 smk-1
snrp-200 snx-27 sop-2 sop-3 sor-1 spat-3 spc-1 spk-1 src-1 ssl-1 sup-17 sup-26 sup-37 sur-2 swsn-1 swsn-4 swsn-7 syd-2 T09B4.5 T10D4.6 T28B11.1 tam-1 ten-1 tlk-1 tol-1
top-2 tres-1 trpp-9 trr-1 tsct-2 unc-26 unc-34 unc-40 unc-70 unc-71 unc-73 unc-84 vab-1 vab-15 vps-50 W03G11.4 W05H9.2 wnk-1 xpo-1 Y39G10AR.11 Y50D7A.8 Y79H2A.3 zag-1 zfp-1 ZK484.3
